Pathway: Nucleotide-binding domain, leucine rich repeat containing receptor (NLR) signaling pathways
Species: Rattus norvegicus
Database: Reactome, Enrichment Map gene sets
Identifier: 10184651
Note: members projected from human orthologs

Genes (36):
Aamp, Aim2, Bcl2l1, Birc2, Birc3, Casp1, Casp2, Casp8, Casp9, Cyld, Hsp90ab1, Ikbkg, Itch, Map2k6, Map3k7, Mapk11, Mapk12, Mapk13, Mapk14, Mefv, Nlrp1a, Nlrp3, Nod1, Nod2, P2rx7,
Panx1, Pstpip1, Pycard, Ripk2, Sugt1, Tab1, Tab2, Tab3, Tnfaip3, Txn1, Txnip
